Organism: Homo sapiens
Source: DISEASES (Jensen lab), knowledge channel; confidence from 1 to 5

Genes annotated directly (2):
- SNCAIP (synuclein alpha interacting protein): confidence 4, AmyCo; UniProtKB-KW
- SNCA (synuclein alpha): confidence 4, AmyCo; UniProtKB-KW | confidence 5, MedlinePlus

Genes annotated directly: confidence 4, UniProtKB-KW (35):
TMEM175 HTRA2 PTPA ATP1A3 SLC30A10 GCH1 GIGYF2 UQCRC1 SLC39A14 DCTN1 PSAP TMEM230 VPS13C MAPT NR4A2 PRKRA EIF4G1 SYNJ1 PLA2G6 CHCHD2 SLC18A2 DNAJC6 TAF1 PTRHD1 SLC6A3
FBXO7 ATXN2 ATP6AP2 TH RAB39B RAB32 WARS2 TRPM7 DNAJC13 ACBD6

Genes annotated directly: confidence 4, AmyCo (6):
- AGRN (agrin)
- MAP1B (microtubule associated protein 1B)
- YWHAE (tyrosine 3-monooxygenase/tryptophan 5-monooxygenase activation protein epsilon)
- YWHAG (tyrosine 3-monooxygenase/tryptophan 5-monooxygenase activation protein gamma)
- YWHAQ (tyrosine 3-monooxygenase/tryptophan 5-monooxygenase activation protein theta)
- YWHAZ (tyrosine 3-monooxygenase/tryptophan 5-monooxygenase activation protein zeta)

Genes annotated directly: confidence 5, MedlinePlus | confidence 4, UniProtKB-KW (9):
ATP13A2, COQ2, GBA1, LRRK2, PARK7, PINK1, PRKN, UCHL1, VPS35

Term: synucleinopathy
A neurodegenerative disease that is characterized by the abnormal accumulation of aggregates of alpha-synuclein protein in neurons, nerve fibres or glial cells.
Identifier: DOID:0050890
Synonyms: alpha synucleinopathies; alpha-synucleinopathy; alpha synuclein pathologies; alpha synuclein pathology; a-synucleinopathies; a-synucleinopathy
Parent terms: is a neurodegenerative disease; is a Proteostasis Deficiencies
Child terms with annotated genes: Parkinson's disease (52); multiple system atrophy (3)
